Relations of Homo sapiens HPR in curated interaction databases, through Pathway Commons

HPR interacts with APOA1 (HPRD) [PMID 10085035]; CCT2 (BioGRID) [PMID 33961781]; CCT6A (BioGRID) [PMID 33961781]; CCT6B (BioGRID) [PMID 33961781]; CCT7 (BioGRID) [PMID 33961781]; CD40LG (BioGRID) [PMID 10085035]; FOXO1 (BioGRID) [PMID 36964488]; GNG8 (BioGRID) [PMID 33961781]; HP (BioGRID) [PMID 33961781]; HSP90AA1 (BioGRID) [PMID 31273033]; IGHM (HPRD) [PMID 10085035]; KLK10 (BioGRID) [PMID 33961781]; MATN2 (BioGRID) [PMID 33961781]; PHF11 (BioGRID) [PMID 33961781]; TCP1 (BioGRID) [PMID 33961781]; VKORC1 (BioGRID) [PMID 21103663]; ZNF492 (BioGRID) [PMID 33961781].
HPR is in a complex with APOA1 (CORUM) [PMID 26586272]; APOL1 (CORUM) [PMID 26586272]; C3 (CORUM) [PMID 26586272]; FN1 (CORUM) [PMID 26586272]; IGHM (CORUM) [PMID 26586272].